Set: ppp1cc
Species: Homo sapiens
Database: Harmonizome dataset GeneRIF Biological Term Annotations
Description: protein phosphatase 1, catalytic subunit, gamma isozyme. The protein encoded by this gene belongs to the protein phosphatase family, PP1 subfamily. PP1 is an ubiquitous serine/threonine phosphatase that regulates many cellular processes, including cell division. It is expressed in mammalian cells as three closely related isoforms, alpha, beta/delta and gamma, which have distinct localization patterns. This gene encodes the gamma isozyme. Alternatively spliced transcript variants encoding different isoforms have been found for this gene. [provided by RefSeq, Oct 2011] (NCBI Entrez Gene Database, 5501)
Set type: biological term
Association: gene-biological term associations from literature-supported statements describing functions of genes
Measurement: association by literature curation

Genes (3):
- PPP1R2B (PPP1R2 family member B)
- NUAK1 (NUAK family kinase 1)
- PPP1CC (protein phosphatase 1 catalytic subunit gamma)
